Organism: Rattus norvegicus
Source: Alliance of Genome Resources disease annotations
Evidence codes: IEA electronic annotation

Associated genes (3):
- Pdcd1 (programmed cell death 1): marker via orthology, IEA based on PDCD1 (Hsa)
- Cd274 (CD274 molecule): marker via orthology, IEA based on CD274 (Hsa)
- Mbl2 (mannose binding lectin 2): implicated via orthology, IEA based on MBL2 (Hsa)

Disease: cryptococcal meningitis
A fungal meningitis that has material basis in Crypococcus fungal infection.
Identifier: DOID:0080159
Synonyms: cerebral cryptococcoses; Cerebral Cryptococcosis; Cryptococcal Meningitides; Granulomous Cerebral Cryptococcoses; Granulomous Cerebral Cryptococcosis; Toruloma
Parent terms: is a fungal meningitis; is a cryptococcosis
